Orbital area
Mus musculus (genes given as human orthologs), Harmonizome dataset Allen Brain Atlas Adult Mouse Brain Tissue Gene Expression Profiles

Set type: tissue
Association: gene-tissue associations by differential expression of gene across tissues
Measurement: gene expression by in situ hybridization

High expression (462):
SLC5A8, TRPV2, DNMT3L, UBE2E1, RPL7L1, POLR1H, TRIM6, TAS2R31, LLPH, TMPRSS15, DUSP23, CDKN2A, CFAP77, TAS2R10, KIAA1549L, AKAP7, TNNC1, ADGRL1, CCL1, UBQLN4, CCNYL1, RORC, NEUROG2, GDF5, CDH10,
TERB1, SCHIP1, KRT1, CLEC10A, AIPL1, FIGLA, SPRED3, CFAP90, TRAF4, SRA1, GEMIN6, LAS1L, SEL1L, HMCN1, TDRD5, INAVA, NEIL2, LRRC19, CDKN3, SIRPB1, CRABP1, TMEM63C, GOLGA4, SUSD5, CIAO2A,
IL1RN, CST6, CYFIP2, USP42, NDUFAF8, TMEM40, FER1L5, ADAM33, CLNK, LRRC30, KRT36, TUBAL3, CCT6B, ZFP36L2, CLEC7A, CNGA1, UGT2A1, ZNF14, FLJ22184, OR10A2, RBPMS, TFPI2, DLGAP1, SCUBE1, TMED9,
HIVEP1, NUBPL, KRTAP15-1, FAM234B, KLHL32, AMBP, VMP1, ATP23, PBK, AHR, POF1B, PPP3R2, ARL14, ADCY2, RAB33A, PRDM1, EXOC3L4, MYOT, OR7C1, HSPG2, DUSP7, DPP4, SPATA25, DUOX1, PCDH10,
OR2T6, PON3, NOL4, JPT1, TMEM202, EVI5, ASAP2, RAB44, FGFBP1, PCLO, GFRA2, TMEM50A, KCNU1, GDPD4, AFAP1L1, GBP3, KCNB2, NMB, CARNMT1, DDX6, ELP4, GK, ERICH1, KBTBD12, TADA3,
BICDL2, FHOD3, ENTPD8, EVC2, SRD5A2, OGA, SPATA22, C5orf46, PUM1, PPP1R21, GSTM1, DCST1, NCAM2, ZBED5, ARRDC5, LBR, NHLRC3, LDHA, TATDN3, TRMT1L, FBXO4, TMEM107, SLC22A2, NLRP9, ZBTB18,
OAS2, ECHDC2, SH3GLB2, HIVEP3, BRINP2, UXT, GNGT1, MAP3K10, TGM6, TMEM54, FCRL5, FBXO48, PKP4, CYB5A, VGLL2, SMPX, TSPAN5, FTMT, FBXO47, ANKRD17, ATR, MAGI2, NLGN1, USP12, CCDC73,
TNKS2, OIP5, GATA1, BMP2K, KIAA0040, CTBS, KCNK4, TCEANC, RAB12, KCNH6, CHMP6, MEIOB, NCAPG2, CYP27B1, SH2D4A, GXYLT1, HERC4, COX15, SH3BGRL3, NPHP1, MMP21, SLC7A7, SLC39A10, TPPP, NEDD1,
PPP3CC, TNFRSF8, FRMD6, GUF1, ECD, ATP6V0D1, BEST1, ASB12, ARPP19, NOL4L, MYH13, IMP4, CYP2C9, SLC35F2, ALAS2, PDSS2, SERPINA5, NXPE4, SMIM7, ACVR1B, FZD10, DSC1, EFNA4, LRIT1, UBTD2,
LIPT1, SMC4, EEF1AKMT2, FANCD2, FTH1, RNF169, TNF, CAMK1, GABRR1, SV2B, ZFYVE21, CYCS, CCDC175, CES5A, DPYS, ARFGEF1, MYO1G, ACYP1, DLGAP2, PPARA, FREM2, TRIM23, NANOS1, ZBTB39, SIM1,
PNPLA5, PRSS45P, TRIP13, E4F1, TYROBP, TRPM1, CSNK1A1, TBC1D32, TFEC, VAPA, OR6K2, LDLRAD4, TNPO2, STX11, SFRP4, CR2, OR1L6, NAPEPLD, SPRY2, IL5RA, ABCA12, MTR, EFCC1, GIPC1, EOMES,
TKTL1, DHX9, LIN7B, LINGO1, SAG, GALNT7, C8G, SLC51B, GRM3, GNG4, IRF2BPL, SCN2A, FCHO1, OR10V1, CDK2AP2, SNW1, NQO1, SHISA4, TECRL, SETDB2, TTYH1, IL36B, COG3, RAD52, LACTB2,
OR4K5, CCDC27, MAP4K1, FABP1, CHRNA1, DMXL2, AP3M2, SLC9A9, TEN1, POT1, DACT2, CCDC185, KCNV1, SPRED1, FRZB, SIX6, HOXA6, KEL, PCDHGA11, ATP6V0C, VAMP5, CACNG3, CALCRL, LRIG3, OR52B2,
CDK13, CREG2, P3H2, NBEAL2, KIF21B, ZNF394, PLPP5, WDR17, PM20D2, TJP1, TMEM181, SLC38A11, CCL5, DUSP14, BTBD10, FPR2, ATL1, ARL16, SLC9B1, ARSI, MSLN, ACOT4, GPR141, ADRB1, LOXL4,
TMEM196, H3C15, TTPAL, PLPP7, MDH1B, TLK1, NUDT7, FARP1, BRK1, DOC2A, SAMD12, NT5C3A, ANKRD1, TM4SF5, HLTF, ZNF286A, HCFC2, ETF1, RTP1, ZDHHC24, KNTC1, KRT71, KALRN, CXCR3, KANK3,
C1QTNF6, PACS1, MCM9, ANGPTL4, EPOP, RB1CC1, ARMCX3, TMEM14A, TMEM215, GPR3, ENDOG, PAMR1, SCGB3A1, OXR1, FUBP3, IL4I1, SLC22A14, ELAPOR2, SLC6A14, SLX9, KIFBP, FBXL2, PRSS27, ZNF668, SEPTIN9,
DCLRE1B, CLTC, VPS8, NGEF, GHDC, GNAI1, OXSM, SELP, PPME1, TPR, EPHB6, FRRS1L, OTUB2, BAK1, SLITRK1, UBE2U, SELENOV, TTC9B, SLC12A1, STRN4, BARD1, SNAPC2, ETFBKMT, DAZ2, CHIT1,
ASAP1, PGK1, SCP2D1, CTU1, MED13L, SRR, PIP4K2C, CHAC2, EXD2, CXXC5, BRDT, CASK, BPI, CHIC2, MAPK11, PCDHGC5, STMN2, UMOD, OOSP2, IL11RA, SLC13A2, RRAGD, GRB2, OTOP2, CHN1,
PCSK2, TBX22, CLDN4, MED22, FXYD5, WDR38, FAT3, PRKCB, CAPSL, ERI1, DKKL1, GPR158

Low expression (651):
SLC43A1, LY75, TAS1R1, NAT8, PKHD1, PRSS42P, ORC3, ENGASE, MAGEE2, COX16, PRSS58, PPOX, C2CD2, COMMD8, KCTD5, RCAN3, FSHB, BPIFC, TAAR9, NR1H3, FBN2, RHOD, WFDC9, ZNF423, HPN,
NHS, LOC100130301, NXPE2, OR4D5, A2M, ADCY10, TIPRL, POU2AF1, NKG7, BTD, SDR16C5, TC2N, HCAR1, CFAP45, TAS2R4, POMC, AGMAT, RWDD4, DDX31, ZCWPW2, AMPD2, CPED1, NUP37, QTRT2, CIAO1,
DAP, NCR1, LOC101928761, PADI6, PIWIL4, UCP3, KAT2B, EVA1B, STARD10, ARHGEF40, DMC1, CBFB, BLMH, CYP26B1, GOSR1, PGM3, SLC35E4, SLC29A1, FAM111A, SLC22A15, PHF20, NUAK2, MMP8, SLC2A5, ALX1,
DIP2C, LY6D, PLEKHA8, DNAI7, OR7C2, DNAJC3, CCDC137, YARS1, NSL1, LSG1, ODAPH, SEMA3B, FHDC1, ITPR2, GALM, ZNF35, FZD4, ADCY7, NXN, LAMTOR2, PRLR, FBXL18, BTC, ZIC4, ETS1,
LGALS2, FAM216B, LRRC69, PNCK, GSDMD, LAD1, VMO1, SLC7A13, VPREB3, GTF2H4, FBN1, RASSF6, CLEC12A, CCDC34, NEU2, KRT27, FNTA, LAT, ARHGAP28, TEX47, ABRACL, WASHC4, ZHX3, SCARF1, IL12RB1,
NDUFV3, AGA, WNT2B, FBXO36, TAF13, HNF4A, GGACT, EPHA1, FOLR1, CD209, FOXO4, ST8SIA4, RHOJ, IL1R1, IRAG1, MEX3A, ELF4, PGD, CARD19, MTMR10, RTEL1, SUSD3, JPT2, TEKT1, OFD1,
HCRTR1, TAT, CA9, CDKN2D, NKAIN4, CYTL1, H2BC10, ENKD1, AMIGO3, OR5A1, PCP2, BAZ2B, LIAS, ELMOD3, CDH3, LRRC39, HEATR6, IL7, COP1, LYRM9, LRRC18, ZFX, SLC19A1, EVPL, MR1,
TLX1, HTR4, UBE2D2, MAPK1IP1L, MAB21L1, IGSF10, ACOT12, HYCC2, ADAMTS14, BPIFB2, RPP40, GABPB2, UBXN10, TEKT4, RXRB, ADGRE5, EPGN, MS4A8, OMD, P2RX5, WFDC5, KRT18, QPRT, FOXS1, TAL2,
TMPRSS11A, PRODH2, MDK, CIITA, SLC27A2, SPINT1, TTLL8, SPINK5, PNPLA2, POU5F1, SIAH3, ZNF521, GRHPR, TBX15, TIPARP, ENPP6, B3GNT5, GLB1L2, CIMAP2, THUMPD2, ELL3, LFNG, IKZF2, MCM3, SMIM1,
LHX1, NDUFS8, SLC2A4, MYBL1, IVD, SMPDL3B, GPHN, CCND3, RGS16, ITGA9, KANK2, ACY1, SFXN4, PYCR3, DPY19L4, LAMB2, ALDH1A1, HEPACAM, TGFBR1, CSTB, FREM1, PAGR1, FBXW8, TRIM28, MYO1C,
NIM1K, KXD1, SLC23A1, CNTFR, ANLN, VPS13C, GFRA4, PKHD1L1, TEKT5, IL33R, RABL2A, MIA2, PATL2, XPO4, GRIN2D, WDR72, PLA2G4A, PDILT, STC2, TEX30, HIGD1A, SUN5, NT5C1B, POU2F1, NEK1,
WFDC2, FCRL1, CLCN5, MAD1L1, SERPINI2, DRAM2, IL9R, MAP4K4, TACR2, CENPQ, CDC25A, SLAMF1, CCDC42, MAP3K8, TNNI3, POLM, CTPS1, IMPG1, ARMH1, MROH7, RCHY1, TRAF3IP2, BMP4, HOATZ, KATNA1,
SVOPL, PPFIBP2, PLXDC1, AAMDC, MKI67, LPP, IQUB, EMILIN3, COPRS, TMEM43, OCSTAMP, PDCD1LG2, SLC24A5, AP5S1, RGCC, INSL6, TMEM177, GCKR, LIPE, RAB3IL1, TMCC2, PROX2, COL6A6, PDCD2, HOXA9,
CEACAM1, SPMIP10, CLIC6, LIMK1, SNCG, INPP4B, SLC4A2, NAT1, CHRM5, ATAD2B, GPR108, LRRIQ4, SLC38A4, PGPEP1L, YIPF3, CRAT, NRM, KCNA7, VSIG10L, ANKS6, SHCBP1L, INSL5, MTRR, ATG10, CYP26A1,
DCXR, PDK3, EPCIP, RGS1, MRPL10, DLEC1, GALR1, ZNHIT6, MITD1, RELA, ABHD14B, TATDN2, KLK10, TUBE1, OR52H1, MRPS35, ABCA1, TOP2A, PGLS, MPP4, IL16, STMN4, B3GALT5, TTC21A, APEH,
CFAP221, GPR37, SPTA1, DNAH10, EZR, MAFK, CFAP74, FBXO5, HEMK2, LDLR, ITGB1BP1, CACHD1, ZBBX, CCL24, C15orf61, SPEM1, TLL1, ELOVL2, CCDC158, TRIM59, PPP1R3A, ZUP1, FASTKD4, FN1, OTP,
MSC, PAPLN, PLA2G7, SLC16A9, NXT2, SDSL, FSIP1, FAM174A, TFCP2L1, ASTL, CYP4A22, SKIDA1, USP25, OR13D1, SIRAL2, GPSM3, COL14A1, PASK, RBPMS2, CMTM7, ZNF593, CCL28, NDN, RIDA, TTC12,
LYPD8, IFRD2, DDX51, PLEKHS1, SLC28A3, PTCRA, TGM5, TEK, PTH1R, TDO2, DNPEP, PTPRCAP, ELOVL1, RPRD2, STAT5A, FZD9, MED12, ALKBH3, SLC38A12, ANXA10, SYNC, AP5Z1, DNALI1, YIPF6, EPHB4,
ECEL1, ATPSCKMT, GPR84, R3HDML, PCNX3, MRAP2, IL33, ANXA9, TXNIP, TMEM37, JADE1, LAMA1, RBMS3, FMN1, GPHA2, ZBTB49, CRISPLD2, BANF2, ATIC, ACSM2A, USPL1, POLD4, RYR3, CIDEC, DPM3,
MSGN1, CCR2, SMAD5, HARS1, DCUN1D1, CYS1, IL2RG, OR51I1, B3GALT4, PLOD1, WWTR1, GJB3, P4HB, LRAT, LMBR1L, CCDC90B, PDLIM2, SMIM19, TBC1D16, PEPD, CXCL13, RANBP10, CALCB, DENND1B, MYO1F,
MICB, PTAFR, CHLSN, CYP4F22, GPX1, CFAP57, SPAG6, SEC16B, COX18, PPP1R13B, EFCAB7, FZD5, OR1N2, SLC6A16, PLXNB3, TTYH2, CCT8, SLC18A1, BMP15, MSH4, GLTP, UBN2, PPARD, COL1A1, KRT16,
DUOXA1, CD81, VEZF1, RPS24, NAT2, ADIPOR2, GOLIM4, LRRC1, SPAG4, OTX2, LY6G6D, KAZALD1, ENPP5, UBE2F, RAD9B, ENTPD3, COQ7, CRYGB, FAM3B, MAP3K6, PHOX2B, AGTR2, LRRCC1, CGNL1, RHOG,
PSPC1, EPS8L3, OR51F2, AIFM2, OR52D1, CHD2, TMEM41A, SHH, CHST3, AS3MT, HDX, GAST, LIPK, RNFT1, WFDC8, REM1, ZNF473, GNB2, MMP27, MRPL46, HK2, IRX2, ZDHHC20, THADA, STAG1,
PDE6C, HCCS, CXCR6, HMX1, GLIS1, CNMD, C9orf85, FMO5, PCDHB16, PRKCD, GBX2, WTIP, CTSC, C21orf91, ZBTB11, PARD6A, ALDOC, ZSCAN30, HOPX, GPR18, NUDT12, PLG, GUCA2A, LTB4R, PCBD2,
TSC22D1, ARHGEF39, KRT73, NEURL2, ZNF488, BTLA, LRPPRC, KLHL24, MME, EXOSC3, FBLN1, ATP2A3, FGL1, NKRF, ZSCAN10, TRAM1L1, TMEM125, PTCHD3, NIT2, H1-8, C20orf96, NAGA, PICALM, PAPPA2, SLC17A6,
FAM234A, PTPN18, AKTIP, KYAT3, SDR39U1, SOSTDC1, TAAR5, CCR4, TESMIN, TAB1, GAS1, REN, SPATC1, SLC6A18, TAAR2, F9, CFAP276, MSTO1, MEF2B, ZNF502, PAPSS2, TTLL9, HGD, EFCAB11, NOP56,
CENPF
